microRNA set: L-isoleucine transmembrane transporter activity (GO:0015188)
Species: Homo sapiens
Database: miEAA, GO Annotations indirect mature

microRNAs (85):
hsa-miR-1226-3p hsa-miR-1228-3p hsa-miR-1238-3p hsa-miR-1247-3p hsa-miR-1253 hsa-miR-1273h-3p hsa-miR-1281 hsa-miR-1304-3p hsa-miR-1307-3p hsa-miR-1343-3p hsa-miR-139-3p hsa-miR-150-5p hsa-miR-1976 hsa-miR-204-5p hsa-miR-211-5p hsa-miR-2276-3p hsa-miR-27b-3p hsa-miR-3074-5p hsa-miR-3124-3p hsa-miR-3182 hsa-miR-3199 hsa-miR-365a-5p hsa-miR-365b-5p hsa-miR-3678-3p hsa-miR-3680-3p
hsa-miR-377-3p hsa-miR-4251 hsa-miR-4257 hsa-miR-4258 hsa-miR-4279 hsa-miR-4284 hsa-miR-4287 hsa-miR-4303 hsa-miR-4329 hsa-miR-4438 hsa-miR-4485-5p hsa-miR-450b-5p hsa-miR-4638-5p hsa-miR-4676-5p hsa-miR-4685-3p hsa-miR-4691-5p hsa-miR-4722-3p hsa-miR-4755-5p hsa-miR-484 hsa-miR-493-3p hsa-miR-5006-3p hsa-miR-5008-5p hsa-miR-507 hsa-miR-5091 hsa-miR-521
hsa-miR-557 hsa-miR-562 hsa-miR-564 hsa-miR-5697 hsa-miR-575 hsa-miR-6072 hsa-miR-623 hsa-miR-6516-5p hsa-miR-670-3p hsa-miR-6727-3p hsa-miR-6741-3p hsa-miR-6742-3p hsa-miR-6747-3p hsa-miR-6749-3p hsa-miR-6761-5p hsa-miR-6770-5p hsa-miR-6778-3p hsa-miR-6780a-3p hsa-miR-6783-3p hsa-miR-6792-3p hsa-miR-6814-5p hsa-miR-6832-3p hsa-miR-6845-3p hsa-miR-6852-5p hsa-miR-6881-3p
hsa-miR-6890-3p hsa-miR-6891-3p hsa-miR-7110-3p hsa-miR-7111-3p hsa-miR-7151-3p hsa-miR-7702 hsa-miR-8052 hsa-miR-8064 hsa-miR-877-3p hsa-miR-939-3p
